microRNA set: cornification (GO:0070268)
Species: Homo sapiens
Database: miEAA, GO Annotations indirect mature

microRNAs (3):
hsa-miR-185-5p hsa-miR-335-5p hsa-miR-34a-5p
